# Sexual Dysfunctions, Psychological

Organism: Homo sapiens
Source: Comparative Toxicogenomics Database

Marker or mechanism genes (6):
- CYP17A1 (cytochrome P450 family 17 subfamily A member 1): PMID 15890676
- CYP2D6 (cytochrome P450 family 2 subfamily D member 6 (gene/pseudogene)): PMID 12378847, 17541852
- GRIA1 (glutamate ionotropic receptor AMPA type subunit 1): PMID 19295509
- GRIA3 (glutamate ionotropic receptor AMPA type subunit 3): PMID 19295509
- GRIK2 (glutamate ionotropic receptor kainate type subunit 2): PMID 19295509
- PRL (prolactin): PMID 15829128, 9334596

Identifier: MESH:D020018
